Organism: Homo sapiens
Source: Human Reference Atlas ASCT+B tables
Organ: lung

Gene markers (6):
IL7R, PTPRC, CD4, CORO1A, CD3E, CD53

Protein markers (3):
- CD3E (CD3 epsilon subunit of T-cell receptor complex)
- CD4 (CD4 molecule)
- PTPRC (protein tyrosine phosphatase receptor type C)

Cell type: effector memory CD4-positive, alpha-beta T cell, lung
Located in: immune system of respiratory tract
